# abnormally decreased number of multiciliated epidermal cell

Organism: Xenopus laevis
Source: Xenbase phenotype annotations

The presence of a reduced number of multiciliated epidermal cell.

Genes whose perturbation gives this phenotype (2):
- dsp.S (desmoplakin S homeolog): morpholino injection PMID:30935896; mRNA injection PMID:30935896
- dsp.L (desmoplakin L homeolog): morpholino injection PMID:30935896; mRNA injection PMID:30935896

Identifier: XPO:0131374
Synonyms: Reduced number of multiciliated epidermal cell
